Organism: Homo sapiens
Source: Harmonizome dataset CCLE Cell Line Proteomics
Set type: cell line
Association: gene-cell line associations by differential expression of genes across cell lines
Measurement: protein expression by mass spectrometry

Genes (312):
PLEK, SCAMP1, CNOT6, NAV2, PTPN18, EEF1AKMT2, MXRA8, GLT8D1, PLCB2, SLITRK6, JUND, FZR1, SMC1B, TRUB1, SOX6, GRAMD2B, CPSF4, ENY2, ATAD3C, CBARP, MMACHC, PDCD6, VRK3, TRIB3, RPL38,
SERPINB8, BACE2, SH3GLB1, NUDT1, ESYT2, PLOD2, LARP6, HDAC1, FCSK, SEC61B, MRPL27, TRIP10, UGCG, PALM2AKAP2, GLDC, DESI1, COL5A1, TMEM126B, ADPRS, CEP131, WIPI2, LIPT2, FEM1B, NUDT9, SMURF2,
RWDD1, LMNB2, ROS1, NOL11, ACTBL2, SDK1, ATXN7, NPRL2, OSBP, COMMD6, ARFGAP3, AP1B1, ESD, COMT, DNM1, CAV1, SLC20A1, CMBL, TPT1, NDUFB2, CUL4B, FBN1, CAND2, PLIN4, PBLD,
IKBIP, SCIN, UNC93B1, FNBP1, ZNF511, MTFR2, UCHL1, LCMT1, SFXN4, RGS10, PIR, CKAP4, IPO4, CBX6, TRADD, BCAS1, ATP6V1E1, BRMS1, NDUFA3, ATXN2, GPR180, RAP1B, ERI1, CLSTN3, COL14A1,
CHST3, CAMKK2, COX14, RNF185, GPNMB, AGFG1, QPRT, ALG3, AKAP4, B3GNT2, YKT6, LPCAT3, COG4, SRP19, NIT2, NFKBIA, DNAJC10, LNPEP, GTF2F2, ZCCHC24, DYNLT1, SLC12A2, LRCH2, HECTD3, ABHD6,
CAV2, CRYAB, MICOS10, PHF1, RAB3IL1, PSME3IP1, WAPL, NUDT3, POC5, COPZ2, APEX2, MSTO1, EPB41L1, AFF3, EIF4EBP1, NEFM, CCDC50, EIF4A3, NFYC, EDEM3, RPAP2, RAB9B, PYCR3, FOXRED2, NCBP1,
LSM6, PSRC1, MAP4K2, PPP2R1B, HSPB1, SCN11A, PPP1R2, BAD, LRPPRC, POLR3A, HLA-A, TMEM238, R3HDM2, AKAP5, MCRIP1, NRGN, FIP1L1, CNTN1, SMCR8, TIMM22, SLC67A1, TOR3A, ELOVL1, THOC5, CLIC1,
HYAL1, KIF5A, PPP2R3C, PDLIM7, ERGIC3, CC2D1B, PDCD6IP, GNS, PRAF2, GNAI1, RBBP8, KDM5B, ZC3H6, RFC1, ASH2L, UEVLD, ATP5F1D, SLC25A29, RAB10, SIRT1, STRIP1, LRP6, RAPGEF6, SLC25A13, RWDD4,
RASAL3, LSG1, RAB6B, HUS1, NOL9, MINK1, RUVBL1, TLN2, FBXW11, ZNF638, PRKAR1B, CHMP4A, ATP5F1A, TRAPPC12, RARS1, CDV3, MYO1G, TTC28, MRPL1, IQCB1, AFDN, PDK1, AIMP2, SNX1, HLA-C,
UQCRB, DDHD2, CLDN3, MAP2K3, ARHGAP42, CD2BP2, TMUB1, BRD2, TSC22D1, CUL4A, ZCCHC9, NHSL1, ATP7B, FBLIM1, ATF7IP, ATP6AP2, SIX4, POLR3GL, GZF1, ARFIP2, GALT, THBS2, ATP2B4, INO80C, METTL3,
GNAS, NFU1, FSD1, NR2F1, KMO, CEP78, PHLPP1, MYEF2, VRK1, ADAMTS1, ARK2N, TPD52, ATP1A3, BCLAF3, LTB4R2, FIG4, MRPL53, CDS1, BTAF1, ANAPC7, MARCKSL1, PNMA1, PPIE, PSMD2, PPID,
GPKOW, OCRL, ERI3, ABCE1, GNB4, TUBAL3, ILF2, PAWR, SON, TASP1, PSMA8, MRPS7, ELF1, CCDC9, RANBP2, NRG1, OMA1, PCK2, FCHSD2, RNF31, METAP1D, MTHFD1L, HDGFL2, FNBP4, NDUFA7,
ITGA2, GAP43, ALG6, NEFL, TM9SF2, TRAF3IP2, NANS, SCARB1, AP3S1, CSNK2A1, EIF3M, RRAS2

Gene set: NCIN87_STOMACH
Tubular Stomach Adenocarcinoma cell line (Cancer Cell Line Encyclopedia)
Link: https://depmap.org/portal/cell_line/NCIN87_STOMACH
